Gene list: CHD1 26751641 Chip-Seq LNCaP Human
Species: Homo sapiens
Database: Enrichr library ChEA 2022
Study: PMID:26751641
Set type: target genes near binding peaks of a transcription factor in ChIP experiments
Resource: https://maayanlab.cloud/chea3/

Genes (1647):
A2M, AAAS, AAK1, ABCB10, ABCB6, ABI1, ACADM, ACADSB, ACBD3, ACBD5, ACBD6, ACIN1, ACLY, ACR, ACSBG2, ACSL3, ACTB, ACTG1, ACTR2, ACTR3, ACVR1B, ADAM15, ADAM9, ADAMTSL4, ADCY10,
ADIPOR1, ADK, ADRB1, ADRB2, AEBP2, AFF1, AGFG1, AGPAT3, AGR3, AGTRAP, AHCY, AHNAK, AK2, AK7, AKAP5, AKIRIN1, ALDH9A1, ALDOA, ALG14, ALOXE3, AMACR, AMBRA1, AMOTL1, ANAPC11, ANGPT2,
ANKRD10, ANKRD11, ANKRD12, ANKRD13D, ANKRD16, ANKRD34A, ANKRD42, ANP32A, ANP32E, ANXA11, ANXA7, AP3S2, APBB1, API5, APLF, APLP1, APOF, APP, APRT, ARF1, ARHGAP11A, ARHGAP11B, ARHGAP21, ARHGAP30, ARHGEF11,
ARHGEF12, ARHGEF2, ARHGEF7, ARID1A, ARID1B, ARID2, ARID5B, ARL1, ARL2, ARL6IP5, ARMC7, ARPC5, ART4, ASB7, ASF1A, ASH1L, ASPM, ASRGL1, ATAD1, ATAD3A, ATAD3B, ATE1, ATF4, ATF6, ATF7,
ATG12, ATL3, ATN1, ATP11B, ATP1A1, ATP1A4, ATP2A2, ATP6V0D1, ATP8B2, ATPAF1, ATRNL1, ATXN2, ATXN7L3, AURKAIP1, AUTS2, AZGP1, B3GALNT2, B3GALT4, B3GALT6, B3GAT3, B4GALT1, B4GALT3, BAIAP2, BAIAP2L1, BAMBI,
BAZ2A, BBC3, BCAS2, BCAS3, BCCIP, BCL2L1, BCL2L11, BCL9, BIN1, BIRC6, BLCAP, BLZF1, BMPR1A, BMS1, BNIP3, BPNT1, BRD3, BRD4, BRI3BP, BTAF1, BTBD10, BTF3L4, BTG2, BTG3, BTN3A3,
C1RL, CABYR, CACNA1S, CACNB3, CACYBP, CALM1, CALM2, CAMTA1, CAP1, CAPN2, CAPN5, CAPRIN1, CAPZA1, CAPZB, CASD1, CASP6, CASP9, CATSPERG, CBFB, CBX4, CC2D1B, CCAR1, CCDC18, CCDC24, CCDC6,
CCDC85C, CCDC86, CCDC90B, CCDC92, CCL27, CCNDBP1, CCNG2, CCNH, CCNI, CCNL1, CCNT1, CCNY, CCRL2, CD151, CD38, CD47, CD5L, CD81, CDC14A, CDC42BPA, CDC42EP3, CDC42SE1, CDC42SE2, CDC7, CDC73,
CDCP1, CDH1, CDK1, CDK11A, CDK17, CDK2AP2, CDK4, CDK7, CDK8, CDKN2C, CELF6, CENPW, CEP164, CEPT1, CFL1, CGN, CHCHD5, CHD1, CHD2, CHD3, CHD4, CHEK1, CHMP4A, CHPT1, CHSY1,
CIMAP1D, CIRBP, CISD3, CITED2, CKAP5, CKB, CKMT1A, CKMT1B, CLCC1, CLCN3, CLCN6, CLDN4, CLDN7, CLEC11A, CLGN, CLIC4, CLIP1, CLK2, CLSPN, CMBL, CMPK1, CMTM4, CNDP2, CNOT1, CNOT12,
CNOT2, CNTF, COASY, COG3, COL23A1, COL6A6, COMMD5, COMMD9, COPZ1, COX15, COX16, COX7C, COX8A, CPT1A, CPT2, CREB1, CREM, CRIM1, CRK, CRLF3, CRTC3, CRYBA2, CRYZ, CS, CSDE1,
CSGALNACT2, CSNK1D, CSRNP1, CSRP2, CSTF2T, CSTF3, CTBP1, CTBS, CTDSP2, CTDSPL, CTDSPL2, CTH, CTNNBIP1, CTNND1, CTSG, CTSK, CUEDC1, CUL2, CUL5, CUZD1, CWC15, CWF19L1, CXADR, CXCL13, CYB5D2,
CYFIP2, CYP39A1, CYP3A4, CYP46A1, CYTH3, DAP3, DBNL, DBP, DBT, DCAF11, DCAF5, DCLRE1C, DCTN2, DCUN1D4, DCUN1D5, DDB1, DDB2, DDI2, DDX20, DDX21, DEDD, DENND4B, DEPDC1, DERL3, DFFA,
DFFB, DGCR2, DGKA, DHRS3, DHX15, DHX16, DHX36, DHX9, DIAPH1, DIP2C, DLG5, DMBT1, DNAJB4, DNAJB9, DNAJC11, DNAJC16, DNAJC21, DNAJC8, DNAL4, DNASE2B, DNM2, DNTT, DNTTIP2, DOCK5, DOCK7,
DOK3, DPM3, DPP4, DPP9, DPYSL4, DR1, DRC9, DSG2, DTNB, DTX4, DUS1L, DUSP23, DUSP28, DUSP7, DVL2, DYM, DYNC1H1, DYNC1LI1, DYNC2H1, E2F2, EARS2, ECHDC2, EDEM1, EDEM3, EDN1,
EED, EFCAB7, EFNA1, EFNA5, EGLN1, EI24, EID1, EIF2S2, EIF3I, EIF3M, EIF4B, EIF4G2, EIF5, EIF5A, ELAVL1, ELF3, ELOVL1, EMG1, ENAH, ENDOD1, ENO1, ENSA, EPB41, EPB41L5, EPC1,
EPHA2, EPHA3, EPHA7, EPOR, EPS8L2, ERAP2, ERC1, ERCC5, ERRFI1, ESAM, ESPN, ESRP1, ESRRA, ESYT1, ETNK1, ETV2, ETV3, EXOSC1, EXOSC2, EXPH5, EXTL2, F11R, FAAH, FADD, FADS2,
FAM111A, FAM111B, FAM168B, FAM20B, FAM76A, FAR1, FARP2, FAT2, FAU, FBLN5, FBXL12, FBXL15, FBXL17, FBXL22, FBXO28, FBXW11, FEM1B, FEM1C, FERMT2, FGFR1OP2, FHL3, FKBP2, FKBP4, FKBP5, FLAD1,
FLG, FLNB, FLVCR2, FNBP1L, FNTB, FOLH1, FOSL1, FOXB2, FOXD2, FOXD3, FOXK2, FOXO3, FRAT2, FRRS1, FRYL, FUBP1, FUCA1, FUT1, FYCO1, FYRD1, GABPB2, GAD2, GADD45B, GALE, GALNT12,
GALNT2, GALNT7, GATAD2B, GBE1, GBF1, GCAT, GCLM, GCNT3, GDF15, GDI2, GDPD1, GGPS1, GIPC1, GIT2, GKAP1, GLI1, GLI3, GLRX3, GLS, GLTPD2, GLUD1, GMEB1, GMEB2, GMPR2, GNAI3,
GNAQ, GNAS, GNB1, GNG12, GNPNAT1, GNRH1, GORAB, GOT2, GPAM, GPATCH4, GPBP1L1, GPCPD1, GPHN, GPHRA, GPHRB, GPN2, GPR137B, GPR139, GPRIN2, GPSM2, GRHL2, GRPEL1, GSK3B, GSPT1, GSTO2,
GTF2B, GTPBP1, GTPBP4, GUK1, GZF1, HAUS4, HBA1, HBQ1, HCFC1, HDAC1, HDAC4, HDGF, HERC4, HERC6, HES3, HEXIM2, HEY1, HGD, HGFAC, HHIPL2, HINT1, HIPK2, HIPK3, HIVEP2, HMG20A,
HMGA1, HMGB1, HMGN2, HMOX1, HNRNPA0, HNRNPD, HNRNPM, HOMER2, HOXA6, HOXC4, HOXC9, HP1BP3, HPCAL4, HPGDS, HPN, HPR, HSD17B1, HSF5, HSPA14, HSPA1B, HSPA4, HSPB1, IARS2, ID2, ID3,
IER5L, IFI6, IFIT2, IFITM3, IFT140, IGF2R, IGFBP2, IGFBP3, IL15RA, IL27, IL5, IL6R, ILF2, ILK, IMPA2, IMPDH2, ING1, INPP5A, INPPL1, INSL5, INSM2, INTS3, INTS7, IP6K2, IPMK,
IPO13, IPO8, IPO9, IQCC, IRF2BP1, IRF2BP2, ISG20L2, ITGAX, ITIH1, ITPKB, IVD, IVNS1ABP, JAG1, JAG2, JMJD7-PLA2G4B, JPH2, JTB, JUN, JUND, KAT2B, KAZALD1, KBTBD4, KCMF1, KCNA4, KCNK7,
KCNMA1, KCTD10, KCTD15, KCTD3, KDELR1, KDM1A, KDM2A, KDM4A, KDM4B, KDM5B, KDR, KHDRBS1, KIAA0232, KIAA0319L, KIAA2013, KIF11, KIF14, KIF1B, KIF26B, KISS1, KL, KLF10, KLF16, KLF4, KLF9,
KLHL11, KLHL15, KLHL21, KLHL22, KLHL23, KLHL24, KLHL8, KLHL9, KPNA3, KPNA4, KPNA6, KPNB1, KRR1, KRT4, KRT8, KRTAP15-1, KRTAP4-2, KRTAP5-11, KTI12, L3MBTL3, LAMB2, LAMC1, LAPTM4A, LAPTM4B, LDHA,
LDHB, LDLRAD1, LENEP, LEO1, LEPROT, LHX4, LILRB3, LIMD1, LIN54, LIN9, LITAF, LMBR1L, LPAR3, LPCAT3, LRIG1, LRIG2, LRP1, LRP8, LRRC10B, LRRC20, LRRC41, LRRC47, LRRC59, LRRC8B, LRRC8D,
LRRIQ4, LRRN4CL, LSM12, LTBP3, LTBR, LUC7L3, LUZP2, LY6D, LZTS2, MAFB, MAFK, MAGOHB, MAML3, MAN1A1, MAN1A2, MAN2C1, MANEAL, MAP2K1, MAP2K3, MAP3K11, MAP3K8, MAP3K9, MAPK11, MAPK6, MAPK8IP3,
MAPK9, MAPKAPK5, MARCKSL1, MASTL, MAT2A, MATR3, MAZ, MBD6, MCL1, MCRS1, MED13L, MED18, MED8, MEF2D, MEFV, METAP2, METRN, METTL13, METTL3, METTL9, MEX3A, MEX3B, MEX3C, MFF, MFN2,
MGA, MGST3, MIA3, MIB2, MID1IP1, MIDN, MIOS, MKNK2, MLF2, MLH3, MLLT3, MLXIP, MME, MMP10, MMP15, MMS19, MON1A, MOV10, MPG, MPHOSPH8, MPRIP, MPZL1, MPZL2, MRM1, MRPL1,
MRPL20, MRPL35, MRPL43, MRPL48, MRPL52, MRPS14, MRPS15, MRPS16, MRPS18A, MS4A6A, MSRB2, MSTO1, MT1X, MT2A, MTA2, MTF1, MTG1, MTHFD2L, MTPAP, MTX1, MTX3, MUC20, MXI1, MXRA8, MYC,
MYCBP2, MYLIP, MYO1A, MYO6, NAA16, NAA38, NAB2, NADK, NANP, NAP1L1, NAP1L4, NAPA, NBPF1, NBPF3, NCAM2, NCDN, NCKAP1, NCOA4, NCOA6, NDFIP1, NDFIP2, NDRG2, NDUFB1, NDUFV2, NECAP2,
NEDD4L, NEIL1, NEIL2, NEK7, NET1, NETO1, NFATC4, NFIA, NFIX, NFKB1, NFKB2, NFRKB, NHSL3, NKIRAS1, NKX3-1, NLGN1, NLK, NLRP14, NMD3, NME2, NMRAL1, NMT2, NOL9, NOLC1, NONO,
NOP2, NOP58, NOS2, NOTCH2, NPEPPS, NPHP4, NPLOC4, NPM1, NPR3, NR6A1, NRBP1, NRP1, NRXN3, NSD1, NSL1, NSUN4, NT5C, NT5C2, NTAN1, NTNG1, NUB1, NUCB2, NUCKS1, NUDC, NUDT17,
NUDT22, NUMA1, NUP50, NVL, OCLN, OGDH, OGFOD1, OMA1, OPN1SW, OPN3, OR2G2, OR2T5, OR2V2, OR4S1, OR56A3, OR5B3, OR5M11, OR6A2, OR8G5, ORAI1, ORAI3, OSBPL5, OTUD7B, P4HA1, PABPC1,
PABPC4, PABPN1, PACSIN3, PAK6, PALMD, PAMR1, PANK4, PAPOLA, PAPSS1, PARD3, PARK7, PATZ1, PAWR, PBLD, PCBD1, PCBP2, PCF11, PCGF2, PCGF5, PCMTD1, PCSK9, PCTP, PCYOX1, PDCD4, PDCD6IP,
PDE12, PDE3B, PDE6D, PDGFB, PDIA4, PDIK1L, PDS5B, PDXDC1, PDZD8, PEA15, PECAM1, PEG3, PER2, PEX1, PEX10, PEX13, PEX14, PEX16, PFDN2, PFKFB3, PFN3, PGAM1, PGD, PGP, PHC2,
PHF12, PHF13, PHF21A, PHGDH, PHLDA2, PHLDA3, PHYH, PI4KB, PICALM, PIK3R3, PIM2, PIP5K1A, PITPNM1, PKD1L3, PKN2, PKNOX1, PLAC1, PLAGL2, PLEKHG5, PLEKHH1, PLEKHH2, PLEKHH3, PLK3, PLXDC1, PLXNA2,
PLXNB2, PMEPA1, PMVK, PNLIPRP3, PNPLA6, PNRC2, POGK, POGZ, POLD4, POLR1C, POLR2E, POLR2L, POMT2, POU2F1, POU3F1, PPA1, PPCDC, PPIE, PPIF, PPIG, PPM1A, PPM1L, PPP1CB, PPP1R12B, PPP1R14C,
PPP1R8, PPP1R9A, PPP1R9B, PPP2R2A, PPP2R3C, PPP3CA, PPP4R4, PRAM1, PRCC, PRDM2, PRDX1, PRDX3, PRKCD, PRKD1, PRMT1, PRNP, PROM2, PRPF39, PRR5-ARHGAP8, PRSS3, PRUNE2, PSEN1, PSEN2, PSMA3, PSMA5,
PSMB2, PSMB4, PSMD11, PSMD7, PSMD8, PTBP1, PTCH1, PTGER3, PTGES2, PTGES3, PTGFR, PTHLH, PTK2, PTPN14, PTPN21, PTPN9, PTPRF, PTPRJ, PTTG1IP, PUM1, PUM2, PURA, PUS1, PUS3, PUSL1,
PWWP2B, PYCR2, PYDC1, PYGO2, QSER1, QSOX1, R3HDM2, RAB11A, RAB11FIP4, RAB18, RAB1B, RAB24, RAB25, RAB2A, RAB33B, RAB43, RAB4A, RAB6C, RAB7A, RAB9A, RABEP1, RACGAP1, RAD23B, RAF1, RAI1,
RAMP1, RAN, RARB, RASA3, RASSF3, RAVER1, RB1CC1, RBBP4, RBM15, RBM17, RBM26, RBM28, RBM42, RBM8A, RBMXL1, RBP3, RCC1, RCC2, RCE1, RCN1, RCOR3, RDH12, RDX, REEP3, REPIN1,
RER1, RERE, REST, REV3L, REXO2, RFC5, RFTN2, RFX5, RFX7, RGMB, RGS16, RHBDD2, RHBDF1, RHOB, RHOC, RHOH, RIC8A, RIMKLB, RLF, RNASE4, RNASEH2A, RNASEH2B, RNF10, RNF11, RNF113B,
RNF126, RNF130, RNF144B, RNF145, RNF168, RNF169, RNF2, RNF208, RNF213, RNF214, RNF220, RNF34, RNF6, RNPC3, ROR1, RPAP3, RPL11, RPL22, RPL37A, RPL5, RPLP2, RPP14, RPRD2, RPS13, RPS21,
RPS24, RPS25, RPS26, RPS27, RPS27L, RPS28, RPS29, RPS3A, RPS6KC1, RPSA, RRAS2, RSBN1, RSPRY1, RSRC2, RTN1, RTN3, RTN4, RUFY2, RUMY1, RUMY2, RUMY4, RWDD2A, RWDD3, S100A10, S100A11,
S100A4, S100P, S100PBP, S1PR5, SACM1L, SAMD13, SAP25, SART3, SATB1, SATB2, SCD, SCFD1, SCGN, SCNN1A, SCO1, SCP2, SCUBE2, SCYL3, SDC2, SDF4, SDHAF2, SEC11A, SEC14L5, SEC23IP, SEC24C,
SEC61A1, SEC62, SEL1L, SELENBP1, SEMA4D, SEMG2, SENP6, SEPHS1, SERBP1, SERGEF, SERINC4, SESN1, SESN2, SESN3, SETD2, SF3A2, SF3A3, SF3B4, SFN, SFPQ, SFT2D2, SFTPA1, SFXN5, SGMS1, SGPL1,
SGPP1, SH3GLB1, SH3TC2, SHF, SIDT2, SIN3A, SIPA1, SIRAL1, SIRAL2, SIRT1, SIX4, SKI, SLAIN2, SLC10A7, SLC11A2, SLC16A11, SLC16A14, SLC16A6, SLC17A5, SLC19A2, SLC1A5, SLC22A15, SLC22A24, SLC22A3, SLC25A16,
SLC25A22, SLC25A29, SLC25A30, SLC25A33, SLC25A36, SLC25A40, SLC26A6, SLC2A1, SLC30A1, SLC35A3, SLC35F5, SLC35H1, SLC38A1, SLC38A2, SLC38A9, SLC39A1, SLC39A10, SLC39A13, SLC39A4, SLC43A1, SLC45A3, SLC48A1, SLC5A12, SLC5A9, SLC61A1,
SLC9A1, SLC9A2, SLCO2A1, SLMAP, SMAD4, SMAP2, SMARCA2, SMARCC1, SMC3, SMCHD1, SMG7, SNAPC4, SNCA, SNIP1, SNRNP70, SNRPA, SNRPA1, SNRPN, SNUPN, SOAT1, SOD3, SOS2, SOX12, SOX15, SOX4,
SP3, SPAG6, SPAG7, SPAG9, SPATA1, SPATA6, SPATS2, SPC24, SPDEF, SPON2, SPPL2A, SPPL3, SPRED1, SPRR3, SPRY1, SPRYD4, SPSB3, SPTBN4, SRCAP, SRD5A1, SRM, SRRM1, SSBP3, SSH2, SSH3,
SSR2, SSU72, ST13, ST3GAL1, ST3GAL3, ST3GAL4, STARD5, STC2, STEAP1, STEAP2, STEAP3, STIL, STIM1, STIM2, STIP1, STK39, STK40, STRN, STUB1, STX12, STX19, STX4, STX6, STXBP3, STXBP5L,
SUDS3, SUZ12, SVIL, SVIP, SYCP1, SYNE2, TACSTD2, TAF12, TAF13, TAF3, TAF5, TAF5L, TANC1, TAOK3, TARDBP, TARS2, TBC1D12, TBC1D15, TBC1D4, TBC1D7, TBK1, TBL1X, TBL1XR1, TBX3, TC2N,
TCF3, TCF7L2, TCP11L2, TDRD3, TEF, TEKT4, TEP1, TERF2, TFAP4, TFCP2L1, TFG, TFPI, TGFBR3, THEM4, THNSL1, THRAP3, THTPA, THUMPD1, TIAL1, TIMELESS, TIMM10, TIMM17A, TIMM23, TIPRL, TK1,
TLE1, TLE3, TLK2, TM2D1, TM7SF2, TMBIM4, TMBIM6, TMED2, TMEM107, TMEM109, TMEM11, TMEM126A, TMEM129, TMEM134, TMEM165, TMEM184A, TMEM201, TMEM205, TMEM222, TMEM52, TMEM59, TMEM63A, TMEM87A, TMEM92, TMOD3,
TMPRSS2, TMPRSS4, TMX2, TNFRSF10D, TNFSF11, TNFSF13, TNKS2, TNPO2, TNRC18, TOB1, TOM1L1, TOM1L2, TOMM40L, TOX2, TPD52, TPD52L2, TPI1, TPK1, TPRKB, TPTE, TRA2A, TRAF3, TRAP1, TRAPPC3, TRAPPC4,
TRAPPC9, TRIM11, TRIM13, TRIM14, TRIM21, TRIM33, TRIM37, TRIM44, TRIM46, TRIM62, TRIM7, TRIM8, TRIP13, TRIT1, TRNAU1AP, TRNT1, TRPM1, TRRAP, TSC22D1, TSEN15, TSEN2, TSEN54, TSGA10, TSHZ1, TSPAN1,
TSPAN3, TSPAN33, TSSC4, TTBK2, TTC13, TTC32, TTC4, TTLL7, TUBA1C, TUBGCP2, TXLNA, TXN2, TXNDC11, TXNDC16, TXNIP, TXNL4A, TXNRD1, TYMS, TYRO3, U2AF2, UAP1, UBAC1, UBAC2, UBB, UBE2H,
UBE2I, UBE2J2, UBE2N, UBE2T, UBE4A, UBL5, UBTD2, UBXN11, UBXN6, UCHL3, UHRF2, ULK2, UPF2, UQCR11, UQCRC2, UQCRH, USF2, USP15, USP21, USP22, USP24, USP25, USP27X, USP28, USP29,
USP33, USP47, USP48, USP8, USP9X, USPL1, UTP23, VAMP1, VASN, VCL, VCP, VEGFB, VHL, VIM, VOPP1, VPS35, VPS36, VPS37C, WAC, WARS2, WASF2, WASF3, WDR26, WDR37, WDR43,
WDR47, WDR77, WDR86, WEE1, WFIKKN2, WHAMM, WLS, WRNIP1, WSB2, YOD1, YPEL3, YPEL5, YRDC, YTHDF1, YTHDF2, YWHAE, YWHAQ, YWHAZ, ZBTB17, ZBTB24, ZBTB48, ZBTB7A, ZBTB7B, ZC3H11A, ZC3H4,
ZC3H6, ZCCHC2, ZCCHC3, ZCCHC9, ZDHHC6, ZFAND1, ZFHX3, ZFP36, ZFP36L1, ZFPM1, ZFYVE27, ZFYVE9, ZIC2, ZMIZ1, ZMYM4, ZMYND11, ZMYND8, ZNF124, ZNF143, ZNF181, ZNF195, ZNF202, ZNF207, ZNF215, ZNF26,
ZNF273, ZNF33B, ZNF347, ZNF362, ZNF367, ZNF398, ZNF410, ZNF451, ZNF460, ZNF487, ZNF507, ZNF521, ZNF532, ZNF562, ZNF567, ZNF568, ZNF569, ZNF589, ZNF592, ZNF598, ZNF609, ZNF614, ZNF621, ZNF641, ZNF644,
ZNF646, ZNF653, ZNF675, ZNF678, ZNF687, ZNF718, ZNF747, ZNF750, ZNF771, ZNF773, ZNF775, ZNF784, ZNF787, ZNF839, ZNF84, ZNF91, ZNHIT2, ZRANB1, ZRANB2, ZSCAN20, ZSWIM5, ZYG11B
